Organism: Danio rerio
Source: Gene Ontology annotations
Aspect: biological process
Evidence codes: IEA electronic annotation

Genes annotated directly (1):
- slc35d1b (solute carrier family 35 member D1b): involved in, IEA

GO term: UDP-N-acetylgalactosamine transmembrane transport
The directed movement of UDP-N-acetylgalactosamine into, out of or within a cell, or between cells, by means of some agent such as a transporter or pore. UDP-N-acetylgalactosamine is a substance composed of N-acetylgalactosamine, a common structural unit of oligosaccharides, in glycosidic linkage with uridine diphosphate.
Identifier: GO:0015789
Parent terms: is a pyrimidine nucleotide-sugar transmembrane transport
